Organism: Aspergillus nidulans FGSC A4
Source: Gene Ontology annotations
Aspect: biological process
Evidence codes: IBA biological aspect of ancestor; IEA electronic annotation

Genes annotated directly (1):
- ANIA_07028 (uncharacterized protein): involved in, IBA; IEA

GO term: dTMP biosynthetic process
The chemical reactions and pathways resulting in the formation of dTMP, deoxyribosylthymine monophosphate (2'-deoxyribosylthymine 5'-phosphate).
Identifier: GO:0006231
Synonyms: dTMP anabolism; dTMP biosynthesis; dTMP formation; dTMP synthesis
Parent terms: is a pyrimidine deoxyribonucleoside monophosphate biosynthetic process; is a pyrimidine deoxyribonucleotide biosynthetic process; is a dTMP metabolic process
